# regulation of respiratory system process

Organism: Homo sapiens
Source: Harmonizome dataset GO Biological Process Annotations 2025
Set type: biological process
Association: gene-biological process associations from curated gene annotations
Measurement: association by literature curation

Any process that modulates the frequency, rate or extent of a respiratory system process, an organ system process carried out by any of the organs or tissues of the respiratory system. (Gene Ontology, GO_0044065)

Genes (7):
ATP1A2, MTG1, MTG2, NLGN2, NLGN3, PHOX2B, TSHZ3

Link: http://amigo.geneontology.org/amigo/term/GO:0044065
